Enterobacteriaceae Infections
Rattus norvegicus, Rat Genome Database disease ontology annotations

Infections with bacteria of the family ENTEROBACTERIACEAE.

Identifier: DOID:9003491
Synonyms: Enterobacteriaceae Infection; Enterobacterial Infection; Enterobacterial Infections
Parent terms: is a Gram-Negative Bacterial Infections
Child terms with annotated genes: salmonellosis (17); shigellosis (5); Escherichia Coli Infections (15); Yersinia Infections (5); Klebsiella Infections (14)
Evidence codes: IEP expression pattern; ISO sequence orthology

Genes annotated directly (2):
- Csf3 (colony stimulating factor 3): IEP PMID:9835289
- Fgf7 (fibroblast growth factor 7): ISO PMID:10338516

Further genes annotated to more specific terms (47):
Egf RT1-Bb Il17a Irak3 Il6 Tlr7 Ntrk2 Il12b Cxcl1 Rnasel Coq7 Tlr2 Ank1 Ifngr1 Il1b Ccl4 Ccr5 Hba-a2 Aicda Il10 Lta Tlr4 Abcb1a Chit1 Slc11a1
Ido1 Ahr Il23a Tlr9 Trem1 Slc6a4 RT1-Ba Lcn2 Ifng Muc2 Plac8 Hamp RT1-Db1 Adar Cxcl15 Mavs Ifngr2 Apoe Cftr Tlr5 Tnf Hba-a1
